TBX3 (T-box transcription factor 3)
Homo sapiens, ChEA3 tissue library, endocrine glands

Content: genes co-expressed with the factor in samples of this tissue

Co-expressed genes (300):
SLC16A9 SCD5 GASK1B EDNRB PEBP1 PDGFD MAP3K5 SNTB1 KCNQ1 KCNK2 RORA TBC1D4 COBLL1 ASTN1 GATA6 ALDH2 HSPG2 SLC23A2 APOE FBXO21 DDR2 CACHD1 NLK C7 AOX1
NXPH1 MYO7A ADAMTSL2 C3 A2M COQ8A AVPR1A CACNA2D1 SLC35F5 EPHX1 ALDH3A2 STAT5A SPATA20 RNF128 CYB561A3 CBLN4 TNS1 RAPGEF4 SREBF1 H6PD HS6ST1 GPAM PRKCA SLC40A1 BABAM2
STEAP4 ABCA8 FOSL2 FBLN5 WASF3 PLXND1 FHL5 MINAR1 HGF NRCAM BMPR2 LAMC3 ZSWIM5 PDZRN3 DENND2B STAT5B RGN DNER TTC7A PCDH12 PLPP1 C2CD2 PHACTR2 DDB1 VTN
JAZF1 KLF14 MBNL3 SEMA6A EPS15 ITGA8 FAM43B ALAS1 ASAP3 ADRA2B ANKS1A RBM47 DELE1 MTRNR2L12 RNF150 ARHGEF40 NDRG4 TIMP3 HS6ST3 PGM5 RDX RUNDC3B KCNJ5 DUSP16 GPER1
NR5A1 NUDT4 GNS TPD52L1 WNK3 COL18A1 SH3RF3 PLSCR4 ZNF275 SLC35E2B PIP4K2B IREB2 ATRN HTR2B NEURL1B CREBL2 TMOD1 GRB10 GOLM1 SERPINA5 SMARCD2 TNS2 KCNA4 GAREM1 STAB1
ADGRV1 KNDC1 FBXL7 MERTK MMRN2 SLC5A9 ACSF2 SHC3 ATP2B3 INSR SELENOP ATP2B4 CD14 SLC30A1 LY6D LGR4 EMILIN1 DHCR24 ABHD2 HLF MCFD2 ALDH9A1 MAGED1 ITGA1 ABCC3
SEC14L1 CILK1 SHISA8 TMT1A RHOB PBXIP1 SLCO2B1 ATRNL1 DAAM2 ERN1 SSTR5 MTRNR2L8 C4B TGFBR3 PTPRS CYP17A1 ZNF444P1 PDGFRA CSDC2 SH3PXD2B VAT1L SERINC5 C11orf96 GRAMD4 DNAI3
MTRNR2L1 MINPP1 USP35 RAB31 ADGRF5 SARAF SCN4B DDI1 VEGFD TLR4 GPIHBP1 KLHL4 FERMT1 CNR1 PCMTD2 SORBS2 LRRC8C RNF144A SLC47A1 TNXA SLC16A2 TBC1D9B MED12 TRIB2 AHDC1
LRRN3 CPEB4 PDK2 LUM CDH5 KDR RGS7BP ARL5A C1R NADK ABAT OBSL1 PHYHIP DEPTOR AOC3 ZMYM3 CDC42EP4 MCCC2 SETD5 CYP11B1 AUH HEPH NPTX2 AXIN2 IGSF11
ALKAL2 ALAD CCND2 ABCA1 RAB30 SLC26A1 PAK6 FAM53B PEG3 COL4A4 P4HB MOXD1 DGKG GALNT17 MXD4 CCDC8 SEPTIN4 RANBP3L ARAP1 CTSF SOAT1 ATR HSD17B4 MGP TCAF1
ANGPTL1 PHKB ACADS AGTR1 CAAP1 DNAAF9 ACADVL ZFYVE28 KY KCTD3 CDCA4P4 GTF3AP2 IQSEC1 PLD1 CCN3 LRP1 SLC38A10 TMEM47 ABCB1 CRHBP BCL2L10 LRRC8D EPHX2 ERGIC1 PDE2A
SLCO2A1 WBP1L FAM222A AADAC TEX2 GNAI1 PREX1 MYZAP TMEM150C F8 WWC3 TSPAN12 DCN TMEM165 FKBP9 FCGR1BP PDGFRB RHOT1 USP22 ROBO1 PIK3R2 IGF1R USP9Y ABLIM1 RP11-82K18.2
